Organism: Sus scrofa
Source: Gene Ontology annotations
Aspect: biological process
Evidence codes: IEA electronic annotation

Genes annotated directly (2):
- BICD1 (BICD cargo adaptor 1): involved in, IEA
- BICD2 (BICD cargo adaptor 2): involved in, IEA

GO term: minus-end-directed organelle transport along microtubule
The directed movement of an organelle towards the minus end of a microtubule, mediated by motor proteins. This process begins with the attachment of an organelle to a microtubule, and ends when the organelle reaches its final destination.
Identifier: GO:0072385
Synonyms: microtubule minus-end-directed organelle localization
Parent terms: is a organelle transport along microtubule
